Organism: Homo sapiens
Source: TargetScanHuman 8.0
Method: default predictions from seed matches in 3' UTRs; a lower score predicts stronger repression

Cumulative weighted context++ score -0.4 or lower (12):
CALN1, EGR1, HOXB2, MAPRE3, NEURL4, PLCD1, SATB1, TAF5, TMC7, TMOD2, WSB1, ZBTB34

Score from -0.4 to -0.2 (39):
- HRK (harakiri, BCL2 interacting protein)
- GAP43 (growth associated protein 43)
- IFFO2 (intermediate filament family orphan 2)
- ZCCHC14 (zinc finger CCHC-type containing 14)
- SLC16A2 (solute carrier family 16 member 2)
- DUSP7 (dual specificity phosphatase 7)
- PITPNM3 (PITPNM family member 3)
- SMARCD1 (SWI/SNF related BAF chromatin remodeling complex subunit D1)
- NFIA (nuclear factor I A)
- LIN54 (lin-54 DREAM MuvB core complex component)
- BDNF (brain derived neurotrophic factor)
- EMX2 (empty spiracles homeobox 2)
- AP1G1 (adaptor related protein complex 1 subunit gamma 1)
- FZD5 (frizzled class receptor 5)
- SETD1B (SET domain containing 1B, histone lysine methyltransferase)
- PHC2 (polyhomeotic homolog 2)
- CTDSP2 (CTD small phosphatase 2)
- ATP2B2 (ATPase plasma membrane Ca2+ transporting 2)
- LRRC8A (leucine rich repeat containing 8 VRAC subunit A)
- CDK6 (cyclin dependent kinase 6)
- BRMS1L (BRMS1 like transcriptional repressor)
- CASK (calcium/calmodulin dependent serine protein kinase)
- AMMECR1 (AMMECR nuclear protein 1)
- ZNF362 (zinc finger protein 362)
- BNC2 (basonuclin zinc finger protein 2)
- SHANK3 (SH3 and multiple ankyrin repeat domains 3)
- OXSR1 (oxidative stress responsive kinase 1)
- SOX4 (SRY-box transcription factor 4)
- DRGX (dorsal root ganglia homeobox)
- NRCAM (neuronal cell adhesion molecule)
- PITPNM2 (phosphatidylinositol transfer protein membrane associated 2)
- RCC2 (regulator of chromosome condensation 2)
- TCF7L2 (transcription factor 7 like 2)
- AMMECR1L (AMMECR1 like)
- WIZ (WIZ zinc finger)
- MYEOV (myeloma overexpressed)
- GLYR1 (glyoxylate reductase 1 homolog)
- SATB2 (SATB homeobox 2)
- SLA (Src like adaptor)

Score weaker than -0.2, or not scored (12):
FUBP3 NDST1 JPH3 MAPRE2 NFIC KMT5B ZCCHC24 AJAP1 CASTOR2 RFX3 TJP1 DSE

microRNA family: miR-191-5p (seed AACGGAA)
Members: hsa-miR-191-5p CAACGGAAUCCCAAAAGCAGCUG
